# PD226176

Organism: Homo sapiens
Source: Probes & Drugs

Targets (7):
- ALDH1A1 (aldehyde dehydrogenase 1 family member A1): biochemical pActivity 4.4
- GAA (alpha glucosidase): biochemical pActivity 4.4
- KMT2A (lysine methyltransferase 2A): biochemical pActivity 4.6
- MAPT (microtubule associated protein tau): biochemical pActivity 4.47
- MEN1 (menin 1): biochemical pActivity 4.6
- NPSR1 (neuropeptide S receptor 1): biochemical pActivity 5.0
- RORC (RAR related orphan receptor C): biochemical pActivity 4.45
